TTLL4
Homo sapiens, miEAA, NPInter mature

microRNAs (28):
hsa-miR-1285-3p, hsa-miR-1294, hsa-miR-185-3p, hsa-miR-196b-3p, hsa-miR-214-3p, hsa-miR-218-1-3p, hsa-miR-296-3p, hsa-miR-30c-1-3p, hsa-miR-30c-2-3p, hsa-miR-3119, hsa-miR-3136-5p, hsa-miR-3140-3p, hsa-miR-3188, hsa-miR-4284, hsa-miR-4306, hsa-miR-4458, hsa-miR-449c-3p, hsa-miR-4500, hsa-miR-612, hsa-miR-646, hsa-miR-665, hsa-miR-670-3p, hsa-miR-761, hsa-miR-874-3p, hsa-miR-875-3p,
hsa-miR-877-3p, hsa-miR-943, hsa-miR-98-5p
